microRNA set: IRF2BP1
Species: Homo sapiens
Database: miEAA, NPInter mature

microRNAs (1):
- hsa-miR-744-3p
